# regulation of extrinsic apoptotic signaling pathway via death domain receptors

Organism: Macaca mulatta
Source: Gene Ontology annotations
Aspect: biological process
Evidence codes: IEA electronic annotation

Any process that modulates the frequency, rate or extent of extrinsic apoptotic signaling pathway via death domain receptors.

Genes annotated directly: involved in, IEA (4):
- FEM1B (fem-1 homolog B)
- LGALS3 (galectin 3)
- SP100 (SP100 nuclear antigen)
- TMC8 (transmembrane channel like 8)

Further genes annotated to more specific terms (26):
- ATF3 (activating transcription factor 3)
- BRCA1 (BRCA1 DNA repair associated)
- CASP8 (caspase 8)
- DDX3X (DEAD-box helicase 3 X-linked)
- FAIM (Fas apoptotic inhibitory molecule)
- FAIM2 (Fas apoptotic inhibitory molecule 2)
- FGA (fibrinogen alpha chain)
- FGB (fibrinogen beta chain)
- FGG (fibrinogen gamma chain)
- GPX1 (glutathione peroxidase 1)
- GSK3B (glycogen synthase kinase 3 beta)
- HMOX1 (heme oxygenase 1)
- ICAM1 (intercellular adhesion molecule 1)
- LOC114669859
- LOC708234
- PARK7 (Parkinsonism associated deglycase)
- PEA15 (proliferation and apoptosis adaptor protein 15)
- RAD51D (RAD51 paralog D)
- RFFL (ring finger and FYVE like domain containing E3 ubiquitin protein ligase)
- RNF34 (ring finger protein 34)
- SERPINE1 (serpin family E member 1)
- SFRP1 (secreted frizzled related protein 1)
- SFRP2 (secreted frizzled related protein 2)
- THBS1 (thrombospondin 1)
- TMBIM1 (transmembrane BAX inhibitor motif containing 1)
- TNFAIP3 (TNF alpha induced protein 3)

Identifier: GO:1902041
Parent terms: is a regulation of extrinsic apoptotic signaling pathway
Regulates: regulates extrinsic apoptotic signaling pathway via death domain receptors
Child terms with annotated genes: negative regulation of extrinsic apoptotic signaling pathway via death domain receptors (23); positive regulation of extrinsic apoptotic signaling pathway via death domain receptors (3); regulation of TRAIL-activated apoptotic signaling pathway (2)
